# protein transport to mating projection actin fusion focus

Organism: Candida albicans SC5314
Source: Gene Ontology annotations
Aspect: biological process
Evidence codes: IEA electronic annotation

A process in which a protein is transported to a location within an actin fusion focus.

Genes annotated directly (1):
- MYO2 (myosin 2): acts upstream of or within, IEA

Identifier: GO:1904601
Synonyms: protein localisation in actin fusion focus; protein localisation to actin fusion focus; protein localization in actin fusion focus
Parent terms: is a protein transport; part of cytogamy
